retinitis pigmentosa 92
Rattus norvegicus, Alliance of Genome Resources disease annotations

A retinitis pigmentosa characterized by relatively mild disease, with onset of night blindness and vision loss in the third to sixth decades of life that has material basis in homozygous mutation in the HKDC1 gene on chromosome 10q22.

Identifier: DOID:0061107
Synonyms: RP92
Parent terms: is a autosomal recessive disease; is a retinitis pigmentosa
Evidence codes: IEA electronic annotation

Associated genes (1):
- Hkdc1 (hexokinase domain containing 1): implicated via orthology, IEA based on HKDC1 (Hsa)
